# dUMP biosynthetic process

Organism: Dictyostelium discoideum
Source: Gene Ontology annotations
Aspect: biological process
Evidence codes: IBA biological aspect of ancestor; IC inferred by curator; IEA electronic annotation

The chemical reactions and pathways resulting in the formation of dUMP, deoxyuridine monophosphate (2'-deoxyuridine 5'-phosphate).

Genes annotated directly (1):
- dut (dUTP diphosphatase): involved in, IC; IEA; IBA

Identifier: GO:0006226
Synonyms: dUMP anabolism; dUMP biosynthesis; dUMP formation; dUMP synthesis
Parent terms: is a pyrimidine deoxyribonucleoside monophosphate biosynthetic process; is a pyrimidine deoxyribonucleotide biosynthetic process; is a dUMP metabolic process
